# ANKRD49

Organism: Homo sapiens
Source: miEAA, NPInter mature

microRNAs (9):
hsa-miR-188-3p hsa-miR-18a-3p hsa-miR-18b-5p hsa-miR-199a-5p hsa-miR-199b-5p hsa-miR-3129-5p hsa-miR-335-3p hsa-miR-4735-5p hsa-miR-6866-3p
